Organism: Gallus gallus
Source: Gene Ontology annotations
Aspect: biological process
Evidence codes: IEA electronic annotation

Genes annotated directly (1):
- CBLN2 (cerebellin 2 precursor): involved in, IEA

GO term: spontaneous synaptic transmission
The low level of synaptic transmission that occurs via spontaneous neurotransmitter release into the synaptic cleft in the absence of a presynaptic action potential.
Identifier: GO:0098814
Synonyms: basal synaptic transmission
Parent terms: is a chemical synaptic transmission
